Organism: Homo sapiens
Source: GenCC gene-disease validity submissions

Genes (4):
- FGFR3 (fibroblast growth factor receptor 3): supportive (autosomal dominant, Orphanet) PMID:10914960
- TCF12 (transcription factor 12): supportive (autosomal dominant, Orphanet) PMID:23354436
- TWIST1 (twist family bHLH transcription factor 1): supportive (autosomal dominant, Orphanet) PMID:17343269
- ZIC1 (Zic family zinc finger 1): supportive (autosomal dominant, Orphanet) PMID:26340333

Disease: isolated brachycephaly
Identifier: MONDO:0018114
